ASPC1
Homo sapiens, Harmonizome dataset CCLE Cell Line Gene Expression Profiles

Set type: cell line
Association: gene-cell line associations by differential expression of gene across cell lines
Measurement: gene expression by microarray

High expression (508):
ANKRD40CL, PLA2R1, TMC7, SMURF1, LMTK2, TMEM37, TRRAP, NHERF4, GNE, IL22RA1, ARPC1A, ARPC1B, BAIAP2L1, CYP3A5, FMO5, RNF103, ABTB1, ACBD5, MGAT4B, BRI3, CDH17, RHBDF1, BACH1, TMEM127, GPER1,
KIF13B, GCNT3, NR1H3, CLIP2, VAV2, CREB3L3, FOXL1, TMEM198B, VNN1, CHST4, ASL, CHIC1, CNGA1, TJP3, OSBPL1A, TTC12, MUC17, FHIP1B, FAM234A, MYO1A, LOC93432, ALPG, TRIM31, SLC6A20, NR1I2,
SHH, MVP, PRSS21, TMEM176A, EEPD1, CLTA, HTR1D, ADCK5, SEMA4G, VSIG10, UNC93B1, TMEM176B, HNF4G, MTMR11, CDHR2, DOCK5, INPP1, CYP3A7, MSLN, KCTD5, RIOK3, TPCN1, CREB3L1, TMEM45B, SNX12,
RNPEPL1, NFAT5, CYSTM1, KIAA0040, CAPN5, CARNS1, GREB1L, IGFBP1, NT5C3A, PLEKHM1, CYP2S1, TRPM6, LGALS2, DTX2P1-UPK3BP1-PMS2P11, GCOM1, STAT6, DCUN1D3, B3GALT5-AS1, FRMD8, PLCD3, PRSS3, LGR6, SPSB3, LIPH, BBLN,
CEACAM1, NOS3, DPP4, CDHR5, BAIAP3, DNTTIP1, TSPAN8, SLC15A1, ITGB4, PROC, AXIN1, ZG16B, LRRC66, DTX2, SNX8, RAMP1, CREG2, GALC, SHROOM1, LOC284865, KCNK1, SLC44A5, IL37, ANTXR2, CYB5B,
SPAG1, LCOR, FAM149B1, C1orf226, POF1B, PON2, TCF7L2, TMPRSS5, CARHSP1, NGEF, UPK3B, IRAK2, C1GALT1, PKDCC, TBC1D8, MIA2, PLA2G10, SRRM2, HOXA-AS3, ALAS1, TNFSF15, GPD2, ERVK13-1, PRELID2, CHMP2B,
DIP2C-AS1, ITPRID2, TMC5, LOC100506606, GPR35, CDKN2B, TOLLIP, LDAF1, CD55, ALOX5, DIO3OS, SULF2, USH1C, SESTD1, C1QTNF12, C1QTNF1, BCL7B, RASSF7, PYGB, ATG16L1, RRN3P3, SECTM1, EFNB1, TLDC2, SIGIRR,
CTDSP1, CHMP4B, NUDT4, FCHO2, PMM2, NBEAL1, OASL, MOGAT3, CD82, LYRM1, ARHGAP27, CIDEC, CEACAM6, STX4, GNAI1, FGD5, TST, APPL2, NAA60, NUDT13, ZSWIM5, TECPR1, SMPDL3A, TSPAN1, TJP2,
TMT1B, ANO1, POLD4, RMND5A, SAMD12, APOBEC1, PRKAB1, SLC35C1, AGPAT2, OSBPL5, BCO2, ANXA11, NPNT, ZFYVE27, ACAD10, FBP1, SLC16A5, MPG, TMEM139, FNDC11, HOXA13, CDNF, PRODH2, SLC52A3, GABRE,
GALE, TOR4A, UBE2I, FLJ32255, GLI4, TGFBR2, NR0B2, HKDC1, PHETA1, ASPHD1, TMEM120A, CDC42EP2, OAS1, CORO1B, SSTR5, MSRA, MGRN1, NPAS2, NR4A2, KLK11, KLHL3, PLEKHA1, TUBAL3, GSTK1, ARHGAP42,
CDC42EP5, ARHGAP1, AMDHD2, PTPRH, TLR6, RETREG2, MISP, MNMIP1, CDKN2AIP, LPCAT4, ANKMY1, RNF207, PECR, ABCG2, TTC22, CNTFR, SNORC, ABCC6, SLC39A14, RAB40C, TCP11L2, PRR15, ARHGAP12, ANKS4B, FGF19,
VSTM2L, TFF2, PGAP6, CLDN12, ATP6V0C, PCSK7, EPS8L3, AKR7A3, SLC30A10, LY6E, PHACTR3, MYO7B, CALML4, ROCK2, ZBTB7A, CTSA, ESRRA, NSMF, PRKAA1, PPP1R36, DGAT1, ARRDC2, ADAM28, AMBRA1, CAPN12,
SULT1A2, MRPS6, BCL2L14, MET, ATG13, TSPAN15, TMBIM1, PLBD1, LRRC1, TM4SF20, AHNAK2, SLC52A2, KLF6, PPARA, CYP3A43, CYP4F12, ABHD2, TNFRSF10B, CCDC68, ETV3, LMNTD2, VAMP3, HOTAIR, TRIOBP, SLK,
KLK10, S100A10, NMUR2, RNF39, ATF7, ANO9, TEP1, ADAP1, SYS1, SH3D19, LOC100507054, KLRC4, CEACAM5, LOC400655, PDLIM5, FAXDC2, TAC3, ABHD11, TMEM87B, TMEM44, AKAP19, PARP3, SLC41A2, XIAP, SLC26A3,
MUC13, SLC35D3, NHERF2, PPP1R16A, DGKQ, STEAP2, SLC44A4, ANXA4, TRAF7, ARRB1, LMO7, CPVL, ERBB3, PLEKHA6, PLAC8, MTUS1, PDK4, FBXL17, SLC20A1, PTPRR, IGBP1, BCL10, SLC2A6, CPPED1, OPLAH,
ADRA1D, RIPK3, TSPAN3, VSIR, HIBADH, TSG101, GALNT5, CREBRF, PLPP2, ABCG1, HOTTIP, LPGAT1, PRXL2B, SH2D1B, CNNM3, DUOX2, H1-0, GNB5, TMPRSS2, HNF1A, ATE1, OPTN, S100A4, C17orf67, FGF3,
VIL1, KLF3, FEM1C, TMEM53, ZNF137P, JMJD1C, CNNM1, MXD1, MTARC2, CLIC1, LYZ, TSNARE1, SEZ6L2, GPATCH3, SEBOX, NTHL1, ADGRF1, ARHGEF2, NAB1, DOK4, LOC730102, UBE3B, NR2E3, NOSTRIN, TMBIM4,
PARP8, GET4, TMEM106B, TMEM131, TMEM219, CALCOCO1, TM4SF5, RESF1, UBE2H, GLTPD2, SLC25A45, HOXC11, FLNB, ATXN7L1, ZNF438, DECR2, SLMAP, PPM1N, ATP13A2, SLC5A3, ITGB8, C4BPB, GPA33, ARRDC1, NOXA1,
LOC100652770, HEATR4, B4GALT5, ECI1, UHMK1, HNF4A, ALDH3B1, SERINC5, SLC10A2, FCGBP, ACP2, ABCG5, IL18R1, AGFG2, LOC100130502, PRAG1, RAB22A, ADIPOQ, MGST2, SMC3, SLC7A9, STAMBPL1, SNAP23, SKAP2, ELF3,
PRSS3P2, COL17A1, ANXA13, FFAR4, GAST, NFATC2IP, KCNQ3, HOXA11-AS, TRIM25, A1CF, ATP9A, H2AP, BCO1, GSKIP, CLDN3, STN1, CDA, CD164, PDZK1IP1, TM4SF4, ARHGAP27P1, HNMT, SLC25A13, B3GALT5, GCHFR,
GUCA2B, PCBP2, AP1AR, CFLAR, RIN1, SLC67A2, HOXB3, GCC2

Low expression (382):
GLO1, P2RX3, KNSTRN, ZHX3, PACC1, KRTAP9-3, XIRP2, AARS2, MTNAP1, EPHA6, KPNA2, TIMM21, ZNF814, PARP2, GH2, ZNF18, ZNF625, KLHL8, KLHL10, FAAP24, POPDC1-AS1, CEP78, ACTL9, WDR7, TRIAP1,
TIPIN, ODF2, MED27, EIF2B3, SLCO1B1, DONSON, CLRN1-AS1, YJEFN3, EME1, ASB11, IL12A, KCNH5, PSMC3IP, AIRIM, KRT72, LRRC10B, KSR2, DNMT1, DBR1, UBE2M, TBPL1, ZNF527, PHGDH, AGK, GFI1,
GCLM, UBR7, CMSS1, COQ3, HACE1, LOC339593, THAP3, MAP2K4, ATG4C, ZNF639, TMEM201, WDHD1, GINS3, NOL11, POLH, DDX25, LIN52, CEP63, PPT1, SMC2, AKR1B1, ZNF649, GABRQ, BPGM, PSMD2,
YEATS2, RPA2, SPINK2, NPPB, DIAPH3, SMIM13, CDK5RAP2, TSLIG3B, GMNN, ABCD2, UQCC2, WDR41, KREMEN1, RNF24, LINC00308, LINC01565, RFC4, DNALI1, KIF23, F13A1, TXNDC16, ZNF573, ZKSCAN7, SAXO6, TUBGCP4,
CHSY1, CIP2A, DNMT3B, LNP1, ZFP1, PALMD, GINS2, SPAG5, BRMS1L, BIRC5, DCLRE1B, MRPS15, CRHR2, TTF2, COPS3, NUP93, TAF5, ZNF107, PRMT6, CENPW, POLE3, HAUS8, NXF5, PRC1, TBATA,
WDR76, EXOSC9, PRDX4, MDC1, EYA3, ITGB3BP, CKAP2, CENPQ, MYT1, MCM10, MIS18A, LINC00687, REDIC1, ZNF211, SENP5, DAPK1-IT1, TBCEL, ORC1, TBCCD1, GEMIN2, CTU2, LOC286359, ASIP, RAD51AP1, ALKBH6,
RUVBL2, BOLA3-DT, TOMM40L, HPR, BASP1-AS1, NME1, TARS3, TOPBP1, TOP2A, ELP1, ASTE1, MED12L, LRR1, LONP1, CCDC43, RTN4IP1, SEPTIN4, NUP153, TRAV10, CDC7, MMP16, RNASEH2A, PSMD11, RHBDD3, CHAF1B,
ZWILCH, BUB1B, FOXM1, KATNB1, CLSPN, HROB, KPTN, MCCC1, ZNF329, SKA2, SNRNP40, TMEM97, PLGRKT, SRRD, DDX52, ADNP2, DCUN1D5, SLC35B4, MMRN2, CCNB2, TMEM131L, TAS2R7, NAA30, OGFRL1, ZNF367,
CTPS1, FBXO5, MYO5A, NEU1, INHBA, KIF20A, SPDL1, CDCA3, AGO1, POLQ, DLGAP5, OIP5, ABCC4, ZNF684, CEP57L1, DDHD1, MAGEF1, CXXC1, FCRLA, PSMA4, FAM117A, UHRF2, MRPL39, RUVBL1, SKA1,
RPL32P3, NUSAP1, STIMATE, OTOGL, TACO1, OSBPL11, KCND1, CRLF1, RAD1, CENPA, UNC80, NLGN4X, KIF2C, COMMD2, PSMC4, RACGAP1, FASN, NAE1, GPC5, FANCB, GAMT, CCDC137, MCM5, GCM2, DEPDC1,
LINC00226, RTKN2, NT5M, SCOC, DHX57, EID2, C4orf46, SLC25A19, FANCI, NRSN2, HMGN3, PPIL1, DYM, DMGDH, LOC100130331, RAD51C, LOC100505718, CD274, MBD1, FGFBP2, RRM1, DMAC2, PCBP3, NUF2, TMCC2,
CFAP20, RNF20, DCX, MELK, NDUFAF8, TRIM28, GTSE1, RFC3, RANBP6, SLF1, TCF19, EIF2B1, RNFT2, CKS2, SLC44A2, HVCN1, GINS1, CDC27, RPL27A, TCEAL2, UBE2V2, RDH8, SMC4, RIMKLB, MCM6,
CYP11A1, AP4E1, POGLUT3, CHL1, HILPDA, LSM3, EIF2S1, ESPL1, MCM2, MYNN, DDX20, ZBTB11, SMIM10, DCAF12L2, GRPEL2, GRIN2C, BDH2, SNX4, PDP2, PNLDC1, HAT1, PRG4, LOC100129361, KIF15, ZNF407,
TXNL4B, SLC4A8, FBXO45, TXNL4A, MAD2L1, NSD2, MMP12, DHX36, RNF166, QRSL1, PIGK, CCNA2, NEK4, VPS35L, GLUL, CEP152, RAD51, MAST4, D21S2088E, IRAK1BP1, MFAP1, ZNF571, TTK, ATP5MC1, GPR3,
CDCA8, GALR2, CFAP53, DIRAS1, BLM, DDIAS, CFAP107, GSC2, TSTD2, NCAPG2, NCAPG, NLRP7, HEATR3, HSD17B6, PRPF4, LIN7A, MAP7D2, SRM, MID1, SRSF4, RFC1, SPINT3, MITF, INIP, LYRM4,
TAF11, UCP3, TXNL1, CDC20, RBSN, KL, CHAF1A
